Compound: PD231956
Species: Homo sapiens
Database: Probes & Drugs

Targets (4):
- TGR: biochemical pActivity 4.35
- GPX4 (glutathione peroxidase 4): biochemical pActivity 5.25
- SHMT2 (serine hydroxymethyltransferase 2): biochemical pActivity 5.47
- MAPT (microtubule associated protein tau): biochemical pActivity 4.55
